Gene set: TG(14:1(9Z)/18:3(9Z,12Z,15Z)/18:2(9Z,12Z))
Species: Homo sapiens
Database: Harmonizome dataset HMDB Metabolites of Enzymes
Link: http://www.hmdb.ca/metabolites/HMDB48261
Set type: metabolite
Association: protein-metabolite associations by manual literature curation
Measurement: association by literature curation

Genes (34):
- MOGAT3 (monoacylglycerol O-acyltransferase 3)
- PNPLA4 (patatin like domain 4, phospholipase and triacylglycerol lipase)
- PNLIPRP2 (pancreatic lipase related protein 2 (gene/pseudogene))
- CEL (carboxyl ester lipase)
- CPT1B (carnitine palmitoyltransferase 1B)
- CPT2 (carnitine palmitoyltransferase 2)
- APOB (apolipoprotein B)
- CPT1A (carnitine palmitoyltransferase 1A)
- LPL (lipoprotein lipase)
- MGLL (monoglyceride lipase)
- LIPA (lipase A, lysosomal acid type)
- SLC27A1 (solute carrier family 27 member 1)
- LIPG (lipase G, endothelial type)
- PNLIPRP1 (pancreatic lipase related protein 1)
- PNLIP (pancreatic lipase)
- CETP (cholesteryl ester transfer protein)
- APOC3 (apolipoprotein C3)
- DGAT2 (diacylglycerol O-acyltransferase 2)
- LIPC (lipase C, hepatic type)
- MTTP (microsomal triglyceride transfer protein)
- P4HB (prolyl 4-hydroxylase subunit beta)
- PLB1 (phospholipase B1)
- MOGAT1 (monoacylglycerol O-acyltransferase 1)
- LIPF (lipase F, gastric type)
- CD36 (CD36 molecule (CD36 blood group))
- APOE (apolipoprotein E)
- APOA1 (apolipoprotein A1)
- MOGAT2 (monoacylglycerol O-acyltransferase 2)
- APOA4 (apolipoprotein A4)
- APOA5 (apolipoprotein A5)
- LIPE (lipase E, hormone sensitive type)
- DGAT1 (diacylglycerol O-acyltransferase 1)
- CES1 (carboxylesterase 1)
- PNPLA3 (patatin like domain 3, 1-acylglycerol-3-phosphate O-acyltransferase)
